# thrombophlebitis

Organism: Homo sapiens
Source: Harmonizome dataset DISEASES Experimental Gene-Disease Association Evidence Scores
Set type: disease
Association: gene-disease associations by integrating evidence from experimental studies
Measurement: genetic association by data aggregation from genome-wide association and other genetic association studies

A phlebitis that results from a blood clot in the vessel. (Human Disease Ontology, DOID_3875)

Genes (9):
- ABO (ABO, alpha 1-3-N-acetylgalactosaminyltransferase and alpha 1-3-galactosyltransferase)
- F5 (coagulation factor V)
- F11 (coagulation factor XI)
- FGG (fibrinogen gamma chain)
- NME7 (NME/NM23 family member 7)
- CNTN6 (contactin 6)
- OTUD7A (OTU deubiquitinase 7A)
- SUSD1 (sushi domain containing 1)
- SV2C (synaptic vesicle glycoprotein 2C)
